Organism: Sus scrofa
Source: Gene Ontology annotations
Aspect: cellular component
Evidence codes: IBA biological aspect of ancestor

Genes annotated directly (2):
- RAG1 (recombination activating 1): part of, IBA
- RAG2 (recombination activating 2): part of, IBA

GO term: DNA recombinase complex
A protein-DNA complex consisting of a higher-order oligomer of strand exchange proteins (recombinases) on single-stranded DNA.
Identifier: GO:0097519
Parent terms: is a protein-DNA complex
